carbon monoxide binding
Rattus norvegicus, Gene Ontology annotations

Binding to carbon monoxide (CO).

Identifier: GO:0070025
Synonyms: CO binding
Parent terms: is a small molecule binding
Aspect: molecular function
Evidence codes: IEA electronic annotation; ISO sequence orthology

Genes annotated directly (2):
- Cbs (cystathionine beta synthase): enables, IEA; ISO
- Cygb (cytoglobin): enables, IEA; ISO
